postsynaptic density
Caenorhabditis elegans, Gene Ontology annotations

An electron dense network of proteins within and adjacent to the postsynaptic membrane of an asymmetric, neuron-neuron synapse. Its major components include neurotransmitter receptors and the proteins that spatially and functionally organize them such as anchoring and scaffolding molecules, signaling enzymes and cytoskeletal components.

Identifier: GO:0014069
Synonyms: neuronal postsynaptic density; post synaptic density; post-synaptic density
Parent terms: is a postsynaptic specialization; part of asymmetric synapse
Child terms with annotated genes: postsynaptic density membrane (13)
Aspect: cellular component
Evidence codes: IBA biological aspect of ancestor; IDA direct assay; IEA electronic annotation

Genes annotated directly (9):
- glr-1 (Glutamate receptor 1): located in, IDA PMID:22307086
- oxi-1 (Ubiquitin-protein ligase E3B): located in, IEA
- Y57G11C.22 (PRKCA-binding protein): is active in, IBA | located in, IEA
- lgc-55 (Ligand-Gated ion Channel): located in, IDA PMID:19477154
- shn-1 (Protein shank): is active in, IBA | located in, IEA
- add-1 (Adducin-related protein 1;Class II aldolase/adducin N-terminal domain-containing protein): is active in, IBA | located in, IDA PMID:22307086
- nsy-1 (Mitogen-activated protein kinase kinase kinase nsy-1;mitogen-activated protein kinase kinase kinase): located in, IDA PMID:15625192
- kel-8 (BACK domain-containing protein;BTB domain-containing protein;Kelch-like protein 8): located in, IDA PMID:16394099
- gopc-1 (Golgi-associated PDZ and coiled-coil motif-containing protein): located in, IEA

Genes annotated directly: is active in, IBA (4):
add-2 efk-1 nab-1 unc-43

Further genes annotated to more specific terms (12):
casy-1 glr-2 glr-3 mgl-2 dlg-1 F35H10.10 stg-1 glr-5 glr-6 glr-4 nmr-2 lin-7
